Organism: Homo sapiens
Source: Gene Ontology annotations
Aspect: cellular component
Evidence codes: IBA biological aspect of ancestor; IDA direct assay

Genes annotated directly (1):
- BCL3 (BCL3 transcription coactivator): part of, IDA PMID:16280327; IBA

GO term: Bcl3-Bcl10 complex
A protein complex containing Bcl3 and Bcl10, which forms when Akt1 is activated by TNF-alpha to phosphorylate Bcl10; the Bcl3-Bcl10 complex is translocated to the nucleus.
Identifier: GO:0032996
Parent terms: is a intracellular protein-containing complex
